# Stomach_Antonescu04_51genes

Organism: Homo sapiens
Source: GeneSigDB
Tissue: Stomach
Study organism: Human
Platform: affy_U133A
Source paper: PMID 15161681, Table11

Table 1 List of genes expressed differentially in mutant (MUT) versus wild type (WT)  exon 9 versus exon 11  familial versus sporadic  stomach versus small bowel  epithelioid versus spindle Selective discriminatory genes for each analysis are listed with their corresponding gene designation  GeneBank accession number  P  and fold change.

Genes (49):
TPM1, FZD1, CASP1, SOX11, CLEC11A, SMTN, CCKBR, RABGGTB, PDGFRA, LAMA2, CASP10, CALY, SCHIP1, INPP5J, VEGFA, TP53BP1, MAGEA1, GLIPR1, EIF3D, FZD2, MAGEH1, IL2, JMJD7, CCNG1, NOS1,
TSC22D1, SLC2A1, LTBP4, EIF3C, TNNI2, KRT1, SGCE, NRG2, MYH13, CTAG2, CACNA1H, WASF3, TGFBR3, GADD45A, CSF1, CCND1, GGT1, MSLN, PDGFA, BNIP3, PIK3CG, CD34, TP63, CTNNB1
